Organism: Bos taurus
Source: Gene Ontology annotations
Aspect: biological process
Evidence codes: IEA electronic annotation

Genes annotated directly: involved in, IEA (4):
- NELFA (negative elongation factor complex member A)
- NELFB (negative elongation factor complex member B)
- NELFCD (negative elongation factor complex member C/D)
- SUPT4H1 (SPT4 homolog, DSIF elongation factor subunit)

GO term: transcription pausing by RNA polymerase II
A transcription halt following transcription initiation but prior to elongation, during which RNA polymerase II pauses approximately 20-60 nucleotides downstream of the transcriptional start site before proceeding into productive elongation. Transcription pausing starts following phosphorylation of the C-terminal domain (CTD) of RNA polymerase II subunit POLR2A at Ser-5 and stops following phosphorylation of POLR2A by the P-TEFb complex.
Identifier: GO:0160239
Synonyms: promoter proximal pausing by RNA polymerase II
Parent terms: is a RNA biosynthetic process; part of transcription by RNA polymerase II
